Organism: Candidozyma auris
Source: Gene Ontology annotations
Aspect: molecular function
Evidence codes: IEA electronic annotation

Genes annotated directly (1):
- B9J08_000113: enables, IEA

GO term: SUMO conjugating enzyme activity
Isoenergetic transfer of SUMO from one protein to another via the reaction X-SUMO + Y = Y-SUMO + X, where both the X-SUMO and Y-SUMO linkages are thioester bonds between the C-terminal amino acid of SUMO and a sulfhydryl side group of a cysteine residue.
Identifier: GO:0061656
Parent terms: is a SUMO transferase activity; is a ubiquitin-like protein conjugating enzyme activity
